Organism: Escherichia coli K-12
Source: Gene Ontology annotations
Aspect: molecular function
Evidence codes: IBA biological aspect of ancestor; IDA direct assay; IEA electronic annotation

Genes annotated directly (2):
- galF: enables, IDA PMID:26617591; IEA; IBA
- galU: enables, IDA PMID:4284510; IDA PMID:7961613; IEA; IBA

GO term: UTP:glucose-1-phosphate uridylyltransferase activity
Catalysis of the reaction: alpha-D-glucose 1-phosphate + UTP = diphosphate + UDP-D-glucose.
Identifier: GO:0003983
Parent terms: is a UTP-monosaccharide-1-phosphate uridylyltransferase activity
